Organism: Homo sapiens
Source: Harmonizome dataset InterPro Predicted Protein Domain Annotations
Set type: protein domain
Association: protein-protein domain associations by sequence similarity to domain signatures
Measurement: association by computational motif search

Genes (9):
- KCNK1 (potassium two pore domain channel subfamily K member 1)
- KCNK15 (potassium two pore domain channel subfamily K member 15)
- KCNK16 (potassium two pore domain channel subfamily K member 16)
- KCNK17 (potassium two pore domain channel subfamily K member 17)
- KCNK3 (potassium two pore domain channel subfamily K member 3)
- KCNK5 (potassium two pore domain channel subfamily K member 5)
- KCNK6 (potassium two pore domain channel subfamily K member 6)
- KCNK7 (potassium two pore domain channel subfamily K member 7)
- KCNK9 (potassium two pore domain channel subfamily K member 9)

Gene set: Two pore domain potassium channel, TASK family
Link: https://www.ebi.ac.uk/interpro/entry/IPR003092
